# NONMMUG021951

Organism: Mus musculus
Source: miEAA, NPInter mature

microRNAs (14):
mmu-miR-135a-5p, mmu-miR-135b-5p, mmu-miR-141-3p, mmu-miR-151-3p, mmu-miR-153-3p, mmu-miR-194-5p, mmu-miR-200a-3p, mmu-miR-25-3p, mmu-miR-32-5p, mmu-miR-363-3p, mmu-miR-367-3p, mmu-miR-448-3p, mmu-miR-92a-3p, mmu-miR-92b-3p
